Agama hispida: curated Gene Ontology annotations
Source: UniProt-GOA
Evidence codes: ISS sequence or structural similarity

proton channel activity (molecular function, GO:0015252)
- MT-ATP6 (ATP synthase F(0) complex subunit a): enables, ISS

proton motive force-driven ATP synthesis (biological process, GO:0015986)
- MT-ATP6: involved in, ISS

proton transmembrane transport (biological process, GO:1902600)
- MT-ATP6: involved in, ISS

proton-transporting ATP synthase complex (cellular component, GO:0045259)
- MT-ATP6: part of, ISS
